# Dendritic cell, Lymph, Colon Cancer

Organism: Mus musculus
Source: CellMarker 2.0
Tissue: Lymph
Condition: Colon Cancer

Marker genes (1):
- Itgax (integrin alpha X): experiment (PMID 34721433)

Cell Ontology: CL:0000451
Papers: HIV-1-Specific CD11c + CD8 + T Cells Display Low PD-1 Expression and Strong Anti-HIV-1 Activity. Frontiers in immunology 2021 (PMID 34721433)
